Organism: Xenopus tropicalis
Source: Gene Ontology annotations
Aspect: cellular component
Evidence codes: IBA biological aspect of ancestor; IEA electronic annotation

Genes annotated directly (2):
- drc8 (dynein regulatory complex subunit 8): is active in, IBA
- spag6 (sperm associated antigen 6): located in, IEA | is active in, IBA

GO term: sperm principal piece
The segment of the sperm flagellum where the mitochondrial sheath ends, and the outer dense fibers (ODFs) associated with outer axonemal doublets 3 and 8 are replaced by the 2 longitudinal columns of the fibrous sheath (FS) which run the length of the principal piece and are stabilized by circumferential ribs. The principal piece makes up ~2/3 of the length of the sperm flagellum and is defined by the presence of the FS and of only 7 (rather than 9) ODFs which taper and then terminate near the distal end of the principal piece.
Identifier: GO:0097228
Parent terms: is a cellular anatomical structure; part of sperm flagellum
